lymphoma
Homo sapiens, Rat Genome Database disease ontology annotations

A hematologic cancer that affects lymphocytes that reside in the lymphatic system and in blood-forming organs.

Identifier: DOID:0060058
Synonyms: germinoblastic sarcoma; germinoblastic sarcomas; germinoblastoma; germinoblastomas; lymphoid cancer; lymphomas
Parent terms: is a lymphatic system cancer; is a lymphoproliferative syndrome; is a hematologic cancer; is a Neoplasms by Histologic Type
Child terms with annotated genes: non-Hodgkin lymphoma (469); lymphoblastic lymphoma (3); B-cell acute lymphoblastic leukemia (115); lymphoid leukemia (907); chronic lymphocytic leukemia (714); testicular lymphoma (1); central nervous system lymphoma (20); Hodgkin's lymphoma (30); gastrointestinal lymphoma (3)
Further genes annotated only to more specific terms: 973
Evidence codes: EXP inferred from experiment; IAGP association of genotype and phenotype; IDA direct assay; ISO sequence orthology; ISS sequence or structural similarity

Genes annotated directly (109):
- ERCC6 (ERCC excision repair 6, chromatin remodeling factor): susceptibility, ISO PMID:11238917
- MAP3K6 (mitogen-activated protein kinase kinase kinase 6): IAGP from ClinVar PMID:25741868
- BCL11B (BCL11 transcription factor B): EXP from CTD PMID:17941976
- TNFRSF9 (TNF receptor superfamily member 9): IAGP from ClinVar PMID:16199547
- LSS (lanosterol synthase): IAGP from ClinVar PMID:17576681
- STAT3 (signal transducer and activator of transcription 3): IAGP from ClinVar PMID:24797340
- DBH (dopamine beta-hydroxylase): IAGP from ClinVar PMID:11857564
- ACOT9 (acyl-CoA thioesterase 9): IAGP from ClinVar PMID:25741868
- CHEK2 (checkpoint kinase 2): IAGP from ClinVar PMID:10617473
- DNASE1L3 (deoxyribonuclease 1L3): IAGP from ClinVar PMID:25741868
- UCHL1 (ubiquitin C-terminal hydrolase L1): IAGP from ClinVar PMID:25741868
- ALDH18A1 (aldehyde dehydrogenase 18 family member A1): IAGP from ClinVar PMID:25741868
- CDKN2A (cyclin dependent kinase inhibitor 2A): EXP from CTD PMID:9488045
- DHODH (dihydroorotate dehydrogenase (quinone)): IAGP from ClinVar PMID:25741868
- RPL11 (ribosomal protein L11): susceptibility, ISO PMID:26489471
- PDHA1 (pyruvate dehydrogenase E1 subunit alpha 1): IAGP from ClinVar PMID:25741868
- PTPN11 (protein tyrosine phosphatase non-receptor type 11): IAGP from ClinVar PMID:11704759
- ABL2 (ABL proto-oncogene 2, non-receptor tyrosine kinase): IAGP from ClinVar PMID:23842646
- PRKCD (protein kinase C delta): IAGP from ClinVar PMID:11976687
- KRAS (KRas proto-oncogene, GTPase): EXP from CTD PMID:9205081
- MALT1 (MALT1 paracaspase): IAGP PMID:10523859
- CD274 (CD274 molecule): EXP from CTD PMID:28736328
- TP53 (tumor protein p53): IAGP from ClinVar PMID:10411893; ISO from CTD PMID:19258306
- MAP3K7 (mitogen-activated protein kinase kinase kinase 7): IAGP from ClinVar PMID:28492532
- MLH1 (mutL homolog 1): EXP from CTD PMID:15700306
- HSPG2 (heparan sulfate proteoglycan 2): IAGP from ClinVar PMID:28492532
- DOCK8 (dedicator of cytokinesis 8): IAGP from ClinVar PMID:28492532
- CLCN2 (chloride voltage-gated channel 2): IAGP from ClinVar PMID:25741868
- MTHFR (methylenetetrahydrofolate reductase): EXP from CTD PMID:16799656
- PPP1R9B (protein phosphatase 1 regulatory subunit 9B): susceptibility, ISO PMID:21670604
- HMGA1 (high mobility group AT-hook 1): ISS from MouseDO
- IRF4 (interferon regulatory factor 4): IAGP from ClinVar; IAGP from ClinVar PMID:27993330
- LCT (lactase): IAGP from ClinVar PMID:25741868
- NSD2 (nuclear receptor binding SET domain protein 2): IAGP from ClinVar PMID:23823660
- DBT (dihydrolipoamide branched chain transacylase E2): IAGP from ClinVar PMID:25741868
- RELA (RELA proto-oncogene, NF-kB subunit): IAGP PMID:9047386
- PPIB (peptidylprolyl isomerase B): IAGP from ClinVar PMID:25741868
- NDUFS4 (NADH:ubiquinone oxidoreductase subunit S4): IAGP from ClinVar PMID:28492532
- BRWD3 (bromodomain and WD repeat domain containing 3): IAGP from ClinVar PMID:25741868
- MTR (5-methyltetrahydrofolate-homocysteine methyltransferase): EXP from CTD PMID:16799656
- RECQL4 (RecQ like helicase 4): IAGP from ClinVar; IAGP from ClinVar PMID:17576681
- FLT4 (fms related receptor tyrosine kinase 4): IAGP from ClinVar PMID:25741868
- CPT1A (carnitine palmitoyltransferase 1A): IAGP from ClinVar PMID:28492532
- P3H1 (prolyl 3-hydroxylase 1): IAGP from ClinVar PMID:25741868
- SOX4 (SRY-box transcription factor 4): ISO PMID:15231650
- WDR36 (WD repeat domain 36): IAGP from ClinVar; IAGP from ClinVar PMID:25741868; IAGP from ClinVar PMID:28492532
- CSDE1 (cold shock domain containing E1): IAGP from ClinVar; IAGP from ClinVar PMID:28492532
- PTGS1 (prostaglandin-endoperoxide synthase 1): IAGP from ClinVar PMID:25741868
- ATM (ATM serine/threonine kinase): ISO PMID:27895165; ISO PMID:28007901
- SNX10 (sorting nexin 10): IAGP from ClinVar PMID:25741868
- PON1 (paraoxonase 1): EXP from CTD PMID:22800774
- MAD1L1 (mitotic arrest deficient 1 like 1): IAGP PMID:11423979
- NUP205 (nucleoporin 205): IAGP from ClinVar PMID:25741868
- FANCG (FA complementation group G): IAGP from ClinVar PMID:11093276
- MIR143 (microRNA 143): EXP from CTD PMID:28736328
- SP110 (SP110 nuclear body protein): IAGP from ClinVar PMID:25741868
- TLR3 (toll like receptor 3): IAGP from ClinVar PMID:25741868
- MVK (mevalonate kinase): IAGP from ClinVar PMID:16835861
- RAC2 (Rac family small GTPase 2): EXP from CTD PMID:19783987
- MIR155 (microRNA 155): ISS from MouseDO
- CHD4 (chromodomain helicase DNA binding protein 4): IAGP PMID:25407497
- NRAS (NRAS proto-oncogene, GTPase): EXP from CTD PMID:9205081
- TTN (titin): IAGP from ClinVar; IAGP from ClinVar PMID:24033266
- OGG1 (8-oxoguanine DNA glycosylase): EXP from CTD PMID:17441966
- HADHB (hydroxyacyl-CoA dehydrogenase trifunctional multienzyme complex subunit beta): IAGP from ClinVar PMID:25741868
- PTEN (phosphatase and tensin homolog): EXP from CTD PMID:22287727; IAGP from ClinVar PMID:26845104
- SBDS (SBDS ribosome maturation factor): IAGP from ClinVar PMID:12496757
- SOS1 (SOS Ras/Rac guanine nucleotide exchange factor 1): IAGP from ClinVar PMID:10675333
- SEC63 (SEC63 protein translocation regulator): IAGP from ClinVar PMID:25741868
- RAB3GAP2 (RAB3 GTPase activating non-catalytic protein subunit 2): IAGP from ClinVar PMID:25741868
- NOTCH1 (notch receptor 1): EXP from CTD PMID:18798262
- HSPA1B (heat shock protein family A (Hsp70) member 1B): treatment, ISO PMID:11781660
- DPYD (dihydropyrimidine dehydrogenase): IAGP from ClinVar PMID:10071185
- PEX10 (peroxisomal biogenesis factor 10): IAGP from ClinVar PMID:19127411
- PAFAH1B2 (platelet activating factor acetylhydrolase 1b catalytic subunit 2): IAGP PMID:11983068
- PIGA (phosphatidylinositol glycan anchor biosynthesis class A): IAGP from ClinVar PMID:10087994
- AP5Z1 (adaptor related protein complex 5 subunit zeta 1): IAGP from ClinVar PMID:25741868
- DDX3X (DEAD-box helicase 3 X-linked): IAGP from ClinVar PMID:25741868
- DNAJC13 (DnaJ heat shock protein family (Hsp40) member C13): IAGP from ClinVar PMID:25393719; IAGP from ClinVar PMID:25741868
- CCNB1 (cyclin B1): ISO PMID:19666607
- TCOF1 (treacle ribosome biogenesis factor 1): IAGP from ClinVar PMID:25741868
- PSMB9 (proteasome 20S subunit beta 9): IDA PMID:17609424
- SNRPE (small nuclear ribonucleoprotein polypeptide E): IAGP from ClinVar PMID:25741868
- WHRN (whirlin): IAGP from ClinVar PMID:24033266
- PTGER4 (prostaglandin E receptor 4): EXP from CTD PMID:19075289
- PLOD3 (procollagen-lysine,2-oxoglutarate 5-dioxygenase 3): IAGP from ClinVar PMID:25741868
- TRAPPC9 (trafficking protein particle complex subunit 9): IAGP from ClinVar PMID:25741868
- NFKB2 (nuclear factor kappa B subunit 2): IAGP from ClinVar PMID:24033266
- PGM2 (phosphoglucomutase 2): IAGP from ClinVar PMID:25741868
- PHGDH (phosphoglycerate dehydrogenase): IAGP from ClinVar PMID:25741868
- AARS2 (alanyl-tRNA synthetase 2, mitochondrial): IAGP from ClinVar PMID:28492532
- FANCD2 (FA complementation group D2): IAGP from ClinVar PMID:17436244
- TWF1 (twinfilin actin binding protein 1): EXP from CTD PMID:19783987
- TSC2 (TSC complex subunit 2): IAGP from ClinVar PMID:24033266
- RARS2 (arginyl-tRNA synthetase 2, mitochondrial): IAGP from ClinVar PMID:25741868
- ABCA1 (ATP binding cassette subfamily A member 1): IAGP from ClinVar PMID:20093111
- IKZF1 (IKAROS family zinc finger 1): EXP from CTD PMID:11980663
- CARD9 (caspase recruitment domain family member 9): IAGP from ClinVar PMID:25741868
- CPLANE1 (ciliogenesis and planar polarity effector complex subunit 1): IAGP from ClinVar PMID:25741868
- CDKN2B (cyclin dependent kinase inhibitor 2B): EXP from CTD PMID:9488045
- HSPA1A (heat shock protein family A (Hsp70) member 1A): treatment, ISO PMID:11781660
- ATL1 (atlastin GTPase 1): IAGP from ClinVar PMID:25741868
- DCTN1 (dynactin subunit 1): IAGP from ClinVar; IAGP from ClinVar PMID:19506225
- CEP63 (centrosomal protein 63): IAGP from ClinVar PMID:18414213
- CNTNAP2 (contactin associated protein 2): IAGP from ClinVar PMID:18414213
- MECR (mitochondrial trans-2-enoyl-CoA reductase): IAGP from ClinVar PMID:25741868
- POMT1 (protein O-mannosyltransferase 1): IAGP from ClinVar PMID:18414213
- EPHX1 (epoxide hydrolase 1): EXP from CTD PMID:11406608
- OTOF (otoferlin): IAGP from ClinVar PMID:19250381

Genes annotated directly: IAGP from ClinVar (704):
ZNF608 SP140 ADCK1 GOLGA5 D2HGDH CNOT9 MOCS1 RAD54L PSD3 DNAH14 ATAD3B IDH1 LUC7L3 ATAD2B TCF7 FMNL1 MEG9 SP100 PHF6 RPS6KA6 SHROOM1 GRHPR ZRSR2 ZDHHC4 UBE2D4
PTBP1 DPP7 TRRAP AFF3 KANK1 SLMAP TNIP3 PTPRC CD81 EIF4EBP1 FASTKD2 EIF4A2 NFKBIE DROSHA MFSD12 GCA RBM23 RIMOC1 DNAJC10 ITPKB SHISA4 ACY3 DOCK11 COL7A1 MZT2A
NTN3 ANKRD34A SACK1A LY96 NUP85 SEMA4B PLK4 HLA-A FGD5 RECK ADGRG1 ENDOV CXCL1 KLF2 CNTRL C6orf163 GMNN SPAM1 UVSSA RAD52 SUMF1 INTS9 STMND1 SGK1 MKNK2
SZT2 BLTP1 SFXN5 OBSCN SHOC1 KIF20A BRF2 ZEB2 MYO6 NCKAP1 LINC02102 CMIP MPZL3 SIDT1 AP2B1 EML6 NDUFS1 ZNF687 CDC14A CYB5D2 LRBA FABP4 WDR26 TEP1 POLR3C
DNAH8 SMYD5 SHROOM4 SPMIP6 NAPEPLD AKAP9 SKIL ZSCAN9 ZNF800 UQCRC1 LINC00924 CDS1 BAZ2B IRX4 MAP4K5 ST3GAL4 ERICH1 FBXW7 DPY19L1 IARS1 CAPN9 CCZ1 ZNF260 ELP1 LONRF1
ADAMTS6 ELL2 SLC33A2 MRPS21 MYC TNFRSF11B CUL9 CAMK1G PPIL3 PAX5 NEK1 HYCC1 RAB6B BST1 MLXIPL ZNF467 MANBA UBA3 CDC50A SLC29A2 FIP1L1 PXDNL ATP5MC3 KAT6A PLEKHA3
ZSCAN26 STARD4-AS1 TAP2 CCDC85A LILRB4 RYR2 PES1 H2AZ2 SLC28A3 TUBA8 CARD8 LRP1B PBRM1 EPHB2 PPIP5K2 HIP1 PIM2 TSLIG3A DDX5 PTPRJ ELAPOR1 IL22RA1 NDUFAF3 BRCA1 CCDC28A-AS1
SNX17 PSPC1 ANKRD7 LINC00963 KDR RAD23B BAG6 BCLAF1 CADM3 SLC9A9 BBS5 ATXN3 TNIP1 RELN VTA1 RPL29 SERINC1 ZNF148 MAGEB3 TUBE1 ANKMY1 SLC12A1 WDR3 NECAB2 WASHC5
TRIM38 ZMYM1 PARD6B GPX1 LTBP1 ATIC TSACC HOPX ERLIN2 VEGFB PRICKLE3 SYT17 ATF7IP2 GADD45G FBXO28 CACNB1 TGFBR1 NR1D2 PRRC2A QTRT1 BET1 LINC00971 ARHGAP15 PKHD1L1 ZFP69B
PDE5A HLA-DRB5 TIMM17A VWA5B1 MFN2 FAM184B NME5 CHLSN WDTC1 DZIP1L RUBCN BTF3 GNA13 LRRC40 DDX21 AURKB KIF20B MORN1 NFKBIZ ADCK2 EMC2 ZDHHC2 TMTC1 TMEM131L OFD1
LTB DLG5 PSORS1C3 DDRGK1 DGKB ADAMTS12 VNN2 USP13 NSD1 CFAP68 APPL1 TP73 ZFP57 KLHL27 CA8 M1AP EEF1A1 HLA-B ST6GAL1 DEFB135 WNT6 ABCG2 SYBU DGKA TRAPPC3
RGS1 TBXT DENND3 PCYOX1L VAMP7 FCRL3 UBQLN1 NUF2 FCRL4 RHBDD1 TRAPPC10 TRIM37 MRTO4 AFF2 ADAMTS16 TNFAIP3 RASGRP3 ARHGAP18 LMF1 PLAGL1 LCK SPEF2 VPS50 EMC4 ABCA12
LRCH3 METTL6 SLC25A25 ADAM19 LAPTM4B SLC44A4 ANXA5 PSMD2 SLC39A7 AGPAT2 ITPR1 MROH5 SLC20A1 ZHX2 CES5A YWHAZ TNFRSF10D CNTLN XRN1 DIRC3 NIPSNAP2 ANKRD30BL BIN3 ESRRG CCDC93
BTG2 RDH13 ZNF512 CACNA2D3 CPZ FAM131B MUC20 INTS7 PRPF4 NTN1 NEK7 PIEZO1 LSM8 TMF1 UPF1 XYLB TTC39A ODR4 SLC2A7 RAPGEF1 AP1M1 HNRNPAB MESD PTCH1 CTSO
SLC60A1 CCDC50 PPL BEST4 RANBP2 KMT2D WHR1 TOP2B FKBP9 CD96 ARID1B GHDC ADD1 MEGF6 WDR86-AS1 EIF4G1 FHAD1 PXK TGS1 BTN3A2 COL22A1 TATDN1 MYO15B DMD WDFY3
GTPBP1 LINC00593 TAGAP MICAL2 SLC12A7 SDCCAG8 NKD2 VAV3-AS1 BRAT1 EPB41L4A COL14A1 PDIA5 PKP4 CCNC NECAB1 COPG2 PDE4DIP UBR2 STMN1 TET3 ADAM18 IPO8 LAPTM5 PRKAG2-AS1 SPIDR
STRIP1 TMEM63B SASS6 FCGR2B DNAJA1 ADGRL3 CAPZA1 DNAH6 GSAP LINC00265 TARS1 ESRP1 NR3C1 TFB2M RBM26 ACBD6 NPHP4 PPARGC1B CEP192 STT3A HLA-DRA ZNF418 TTC21A CCNT2 SLC16A5
TMEM243 TCTN3 CRTC2 UNC5B COMMD10 CEP95 SDCBP CD83 AP3B1 NXPE3 DUS3L RAD9B SETX PTPRG INTS1 MSC-AS1 DIAPH1 TXLNA ZMAT1 BATF3 SRSF5 STRN3 ABCB8 KIF13A ZER1
SMAP2 TOR1B ELMOD3 MAST3 PCNX2 NUB1 STAT1 TAOK1 TWIST1 PRDX1 INPP4A RSRC1 SCRN1 VPS13D LINC01622 SLC27A3 CCDC167 MED23 CELSR3 DDX46 WNK2 CHM RRM2 NPAS2 ARPC1A
OTUD5 MASP2 KRABD5 TIFA CCDC7 TMEM161A PBXIP1 COL16A1 RIOX2 ZNF320 APOL4 OLFML2A HNRNPA2B1 REV3L TLN1 SP3 WDR77 LRPPRC CCDC66 R3HCC1 IMP4 RPS6KA2 BAG4 NKX2-5 PRPF38B
OTUD4 SLIT3 CIP2A CD58 TBCE TMEM230 PHF10 HUWE1 RC3H2 CCNT1 PDS5A PAK2 RGMB KLHL12 SH2B2 SYTL4 HMGXB3 RNF220 TFIP11 HTR3D ASCC3 BEAN1 ZGRF1 AREL1 SMARCC1
IRF1 CNN3 FBRSL1 SEMA6C TRMT11 EMB SLC33A1 TARS2 ANK3 LINC00665 CLEC17A AOX1 KPNA4 OSBPL3 EIF2B4 PLRG1 GFRAL ATP6V0E1 SNX8 PDE10A EBF1 KIF24 RPTOR THRAP3 ANKRD36
AGO3 ARHGEF33 MARCHF1 CCNE2 CD2AP CEP44 ASPM U2SURP HCN3 MPRIP PPP1R3B NBAS URB1 YTHDC2 PRDM15 CCDC82 FAF1 MEPCE PLPP1 MAP4K4 UBAP2L ADAM2 TECPR1 SLC30A7 SLC3A2
UGCG FAM91A1 HLA-DRB1 NOL6 TFDP2 PHIP ST6GAL2 PHTF2 HLA-DPA1 SDC3 RAP1A ITGA1 ANKMY2 PFKP CWC25 SMARCA5 KDM3B CLASP2 PPP4R3B XPO7 TBL1XR1 CLASRP CAPG TTLL5 PTCD3
DUSP2 COL6A5 ABCB10 ZNF638 XIRP2 MCL1 PDP2 KDM4C PAN2 UBR3 CATSPERE CD74 GPSM1 ZFAND6 ACOX3 PTK2 PIM1 KLHL3 SLC24A2 GRK4 FAM117B CFAP206 FKBP15 MARCHF6 ID3
EPHB1 STRIP2 TRABD2A SYNE1 UBE2E1 EGFL7 C9orf85 STEAP2 USP9X USP24 DCTN4 ECHDC2 PDHB DAPK1 MFSD2A CCDC154 CSNK1G1 LTA PCGEM1 ZNF639 ZNF672 BRD2 SPP1 CCDC125 NOL8
CDK18 TIA1 RRH ACTB SYN1 TNFRSF10A ZP3 POLA2 CDC42EP3 CLCNKA ANKRD55 PIKFYVE CUL7 NDUFA1 HP1BP3 BTNL3 ATP9B ADGRV1 GTF3C1 GPSM3 HLA-DQA2 ARHGEF37 GRAMD4 ALS2CL SETBP1
NRCAM TNFRSF14 IL4I1 ELL3 RFC1 PALLD DENND2A TMSB4X RPS6KA1 PRDM1 CAMTA2 SAMD9 AGBL3 FMR1-AS1 LILRA1 FBXO11 MRPL24 HNRNPDL SCML4 EPB41 RABL3 NONO ABTB1 UBE4B TOX
MYO3B ACAT2 CRACD PPP2R2B
